Organism: Homo sapiens
Source: miEAA, miRBase Seed family mature

microRNAs (1):
hsa-miR-2909

microRNA set: UUAGGGC
